# methylmalonic aciduria and homocystinuria type cblG

Organism: Homo sapiens
Source: Rat Genome Database disease ontology annotations
Evidence codes: EXP inferred from experiment; IAGP association of genotype and phenotype

A methylmalonic acidemia that is characterized by megaloblastic anemia, lethargy, failure to thrive, developmental delay, intellectual deficit and seizures, has material basis in homozygous or compound heterozygous mutation in the MTR gene on chromosome 1q43 that causes an inborn error of vitamin B12 metabolism.

Genes annotated directly (1):
- MTR (5-methyltetrahydrofolate-homocysteine methyltransferase): EXP from CTD; IAGP from ClinVar; IAGP from ClinVar PMID:12068375; 8 more | susceptibility, IAGP from OMIM

Identifier: DOID:0050733
Parent terms: is a Methylmalonic Aciduria and Homocystinuria; is a amino acid metabolic disorder
